Gene list: intrinsic component of membrane (part 2 of 2)
Species: Homo sapiens
Database: Harmonizome dataset GO Cellular Component Annotations 2015
Description: The component of a membrane consisting of the gene products having some covalently attached portion, for example part of a peptide sequence or some other covalently attached group such as a GPI anchor, which spans or is embedded in one or both leaflets of the membrane. (Gene Ontology, GO_0031224)
Link: http://amigo.geneontology.org/amigo/term/GO:0031224
Set type: cellular component

Genes, continued:
OR1F1, PLPP7, ABCA8, IL31RA, SFRP5, FER1L6, TMEM9B, PCDHB16, STING1, NDUFB4, TSPAN2, SLC49A3, CDH7, ELFN2, LRIG1, UGT2B4, TMEM258, STXBP5L, PLPPR3, TMEM220, ENTPD2, BNIP3L, EMC7, SLC38A6, LDLRAD2,
LTBR, PARM1, MT-CO3, ANTKMT, TMEM106C, OR4F15, CD74, OR1N1, SLC12A5, TMEM158, PCDHGB6, COL15A1, LAT, NPC1, LYSMD4, TMEM221, CA9, NRN1, SEC61A2, AADAC, STS, LRP1B, STRA6, TMPRSS11B, ADGRE3,
BEST1, KCNK13, MIEF1, B3GALNT1, ART4, CD9, C1orf185, PIK3IP1, TRHR, MOGAT1, LAMP5, FAM163B, CSF1, PLPPR1, GPAM, FCER2, OR52R1, ITM2B, SLC25A40, GP2, CFAP47, GRM2, NRP2, CLDND1, PLPP1,
IGSF3, DRD1, LTB4R2, ADORA1, MS4A2, OR51A2, CLCN5, RAET1G, TMEM126A, SLC25A24, LTB, SLC22A20P, PCDHGA4, RHBG, POMGNT1, AQP2, OR4C3, ICAM5, UPK3A, CD47, FDFT1, VNN2, GRAMD1C, MTX1, CLDN19,
TRPM4, SEC61G, ERBB2, ENPP5, CHST3, APP, COQ8B, OPN5, SHISA8, PCDHA4, COX8A, ABCG4, OR51L1, NDUFA3, OR56A4, ABO, GPR45, TGOLN2, GGT1, YIPF2, EVA1A, ELOA, GOLM2, GPRC5C, HERPUD2,
TLCD2, CXCR2, TAS2R3, OR5L2, LILRB1, UGT1A10, SLC5A8, TMEM51, GPR62, TPSG1, STX12, TMEM108, SLC19A1, OR4K2, APOM, SLC38A4, NOMO1, LSAMP, CD3D, KIR2DL2, CLEC5A, OR10AG1, FAM241A, FIMP1, NCEH1,
RGMB, ATP13A1, CLEC6A, CELSR3, FAM168B, CLN5, FMO5, TAPBPL, SIGLEC12, SLC16A13, ELOA2, NSG2, NIPA2, SYNE4, SPTA1, DAB2IP, SLC16A8, OR52A5, GPR33, KCNN2, OR52J3, ERG28, CSMD2, PGAP6, CCR3,
TMEM95, SLC25A28, CALHM5, ZDHHC22, OR52N1, C19orf12, C1QTNF1, PLSCR3, ACSL1, ATP10D, SMLR1, SLC25A41, CD6, PEX13, GPR19, RNF112, SCNN1D, RNF145, CTXN2, KCNH7, SLC35B3, ATP2B1, NCKAP1, SLC1A6, IER3IP1,
MRGPRF, CDS2, AGER, L2HGDH, ANKH, TMED9, ACKR5, TRPA1, TMEM63B, CD3G, PCDHGC4, EPHA5, CLTRN, ABCC5, EPHA2, NTNG2, LRRC15, CLECL1, SELE, CYSLTR2, ROS1, TAS2R46, LILRA1, PCDHB12, ATP5MC3,
FLVCR1, SLC38A9, OSTM1, ATP11A, MAS1L, OR5B2, MMP16, OR52W1, CMTM5, SLC13A2, RTN1, SMIM10, SYT10, SLCO1B7, C17orf78, ENPEP, TSPAN14, RHBDF2, CEACAM3, JAML, COX7A1, OR6S1, SLC7A4, PTPN5, TM2D2,
SFXN3, CD34, PCDHGA11, ZP1, IFITM10, FCER1A, TMEM121, OR5F1, TMEM119, ADGRF3, GJA10, OR8G5, AIG1, TMEM232, KITLG, PRSS41, CD37, KCNK15, ERAP2, TOR1AIP2, VOPP1, FAAH, OR4C16, CHRNA4, TMEM130,
HTR1F, LMAN1, GALNT6, GALNT8, TSHR, TNFSF14, PDCD1, CATSPERQ, OR2J2, TMEM120A, TMEM74, CMTR2, ADCYAP1R1, ENTPD1, CCR7, BMPR1A, GJA8, USP19, TMEM204, UCP1, SLCO2A1, HACD2, PKD2L1, MGST1, TMEM270,
TMEM210, TOMM20L, MFSD6, ADIG, OMG, GPC1, MRGPRG, TMEM163, MYO9A, ALG1, SLC17A1, FUT4, LRRC37A3, HSD3B2, KLB, CA14, CERS3, PCDHB4, SORCS2, MC4R, M1AP, ZP3, ALG14, OR5V1, POMT1,
TACR3, SORL1, SLC39A11, KCNC2, GAD2, P2RY8, TRIM13, PLD6, TGFBR3, ABCC11, CLDN20, EMCN, SDC4, ENPP1, KCNG3, TMPRSS6, GLMP, CD38, SEC22C, PTPRT, OR1L3, OR6K3, SLC22A16, JAG2, UNC50,
VASN, NDST2, FLNB, GPR63, FASLG, LYPD8, CDHR3, IFNAR2, CNTNAP2, AGPAT4, CNIH4, SGPP1, KCNC4, ERVFRD-1, SELENOK, CTXN1, SIDT1, MICU3, SEMA4C, ATP2A3, OR13D1, TFPI, DSEL, TREM2, OPN3,
TMEM200B, COX20, ACE, OR2V1, CHPF, ATP5MK, GGCX, SUSD3, SAMD8, TNMD, ELAPOR2, PIANP, SSR4, MPP3, MARCHF8, PRRT2, MCU, FCRL4, ADCY8, KCNJ16, PECAM1, TMEM164, APOOL, GPR61, OR2AG2,
MS4A1, PNPLA7, DIO1, TMEM147, VSIG10L, CYP20A1, PIGF, LY6G6F, POMGNT2, SLITRK4, OR5AP2, IZUMO1R, GPR137B, TMTC2, SLC1A2, OR4P4, ADGRE5, AGPAT2, SEMA6B, TMIGD1, SERINC2, TMEM135, KCNK18, MRGPRX3, HSPA5,
KCNA10, ODR4, LEPROT, HSD17B7, CNNM4, OR6X1, ATP9A, SDC2, GPR35, OR6C68, CBARP, TMEM37, OR2Y1, PTGES, TP53I11, C19orf18, LANCL1, GABRR2, VN1R4, SPTLC2, KCNB1, OR51T1, TMC6, TYR, LRRC52,
OR9G1, TMEM141, FAXC, VAMP3, SLC35E4, MSMO1, NEU3, EFNA4, KIR3DL3, SLC47A2, TLR4, SLC25A51, TMTC1, RTP2, OR4A47, SLC16A5, PRCD, ANKRD46, CD200R1, STOML3, FFAR2, MT-ND4L, CRHR2, SDHC, IFI27L1,
OR1L8, ANTXRL, HRH1, ACVR2A, SLC39A2, LTK, GFY, TMX4, FAT4, AADACL4, BTLA, CISD2, NLGN4Y, SIRAL2, SMIM20, OTOF, QRFPR, DNAJC18, BTN2A2, DENND5B, PTPRF, STOM, ALG2, LRAT, MCEMP1,
RNF223, B3GALNT2, IL17RA, EVC, SPRN, OR10A3, TRAT1, OR13A1, TM6SF2, NALCN, OR10A5, NKAIN4, SLITRK1, LRRC24, NPBWR2, DLL1, OR8K5, SMCO1, SLC67A2, CLEC7A, APLP2, SPATA31A3, CALHM3, CCR10, SLC2A11,
OR2T2, TMPRSS12, GLDN, SLC3A1, SLC10A7, HLA-E, SLC45A3, SLC35F3, VMP1, NDUFC2-KCTD14, SLC35G4, SLC51B, OR4L1, LINGO2, B4GALNT4, CNIH1, FOLR1, LMBR1, OR5H15, SPATA31F1, ERLN, KCND1, MISO1, DNAJC19, CD22,
FRMD5, CHRNB1, DNAJB14, LMBRD2, CD151, HTR3E, UPK1A, RTL1, OR10T2, OR6C4, SLC35D2, SUSD1, TMEM59, TMEM115, BTNL2, TAS2R5, TMED4, ITPRIPL1, NPIPB3, TMEM214, CLDN1, MPP1, TOMM20, LRRC55, RNF5,
COX8C, SPPL3, PLB1, PRSS8, PCDH9, GRAMD4, CNTN4, B3GAT2, TMEM87A, GRIA2, CALCR, SLC25A13, SLC35F2, TM6SF1, SLC28A1, FOLR2, GABRB2, IFI6, TM9SF3, OR2V2, GPR17, FZD3, KCNH1, MFN1, FAABTP,
FAS, TSPAN19, MINAR2, CD300C, ABHD14A, NPTN, SPATA31D1, SLC38A2, ASIC3, PAQR3, SIGLEC9, SRPRA, SLCO1A2, SGCG, SLAMF1, TMEM44, INTS2, RASA3, ZDHHC19, PEX2, SYT13, PCDHGA10, NDST1, MUSK, SEZ6L2,
TMEM63A, ARMCX1, CLEC4F, FXYD3, CFAP95, TCP11, MT-ND4, VN1R5, TMEM72, RTN4RL2, UPK2, SCN2A, TMEM14B, TMEM80, TEX38, SMIM3, CSF2RB, CNNM1, GABBR1, CXCR4, TRPM1, SLC4A9, OCSTAMP, UGT3A1, GXYLT1,
OR7D4, ENTREP3, SLC9A1, TMEM101, TMEM255B, FLOT1, OR4F4, TIMM21, OR4Q3, OR1K1, PCDHB9, OR51F2, SUCO, CDH20, THSD1, SLC26A8, CDIPT, ADAM30, DCC, NCR1, ATP8B2, SLC60A1, ERMP1, PTPRN2, KIR2DL4,
TNFRSF1A, AQP10, RTP3, PRLHR, TRO, MAOB, EPHA3, MCTP2, REEP2, FNDC3B, SLC24A5, SLC35E2B, IMMT, OR1D2, MPZL2, SYT11, CD5, THBD, B4GALT2, MFRP, C1orf162, CD180, STIMATE, LRRN2, TGM1,
SPATA31A5, SLC35D3, GPR50, GRM5, TM9SF2, PTPRO, LPCAT2, SLC25A25, ADRA1A, NPSR1, SLC25A33, SPG7, CYBC1, SIGLEC11, MRGPRX4, PCDHGA3, OR2D3, TNFRSF12A, ERBB4, TMEM171, MIGA2, SLC24A3, KCNK9, TMEM41A, DYSF,
OR2F1, MPC1, SLC22A1, TGFBR3L, ST14, SFT2D1, P2RY11, STARD3, SLC30A7, CLEC4G, SLC22A7, RHBDL2, SSPN, FLT3LG, ADCY6, MST1R, TMEM18, C2CD2L, KCNA3, KLHDC7A, ADGRB2, TNFRSF14, SC5D, IL20RB, GLRA4,
CCRL2, CDS1, MPZL3, SLC33A1, OR9G4, KCNQ4, SLC17A4, SLC11A2, GPR143, TMEM233, TMEM182, PET100, SPACA3, TMEM200A, CREB3L3, OR2M3, LARGE1, POPDC2, SLC51A, SCN3B, TAS2R50, PIGW, ZDHHC21, HYAL4, OR2T27,
PLXDC1, OR2T4, CACNA1C, MT-ND5, TEK, CXADR, RHCE, ELOA3BP, SLC25A37, SGPL1, OR5AS1, ARHGAP42, RHD, ACER3, NPHS1, HAS2, GRPR, FUT9, CEACAM20, CTDNEP1, HLA-DRB5, P2RX6, SOAT1, CLPTM1, GPR179,
NLGN3, SPNS1, ADCY9, OR52A1, OR4D10, OR8K1, OR2W1, SEMA4D, TMEM260, CHST6, SPACA1, UQCC3, CLDN4, STEAP4, ZDHHC4, EMC4, SLC6A4, CLDN7, REEP5, FCRL2, SLC22A2, NTSR1, UPK3B, PACC1, IL2RG,
OR6C65, LAIR1, ERVMER34-1, CXCR6, TMEM138, DERL1, ELFN1, CD79B, GPR158, MS4A12, DNAJC15, SLC25A36, TM4SF4, OCLN, OR5M3, KCNJ12, ERN1, LYPD6B, NKG7, LRBA, PPP1R3F, GAS1, SLC39A9, MRGPRD, TMEM170A,
MTCH1, ATG9A, CEACAM5, DIO3, CLEC9A, RTN4RL1, OR10J5, MPV17L, LAT2, OR8H2, SEL1L2, CCR1, SLC6A14, STYK1, SMIM5, CLMN, IL5RA, GPR84, CTAGE1, SIGLEC14, OR5AN1, SLC7A13, OR10H2, NRN1L, KIAA1549,
ICAM2, PMEPA1, TOMM70, FCGR2C, UGT2A3, CNTNAP1, HVCN1, ATL1, RET, TMEM208, FAT3, FLT1, ZACN, SLC6A6, SLC39A8, PTGER1, GGT6, CD1E, MMGT1, TSPO2, HTR7, PCDHGA9, CD63, TMEM131L, PRRG1,
DSG3, PCDHGA1, B4GALT3, ABCB6, GDPD2, CHST10, TIMM17A, CRHR1, FGFR4, OR4S2, STAB2, SLC10A5, SLC25A11, BMPR2, COX10, NECTIN1, PCDHGB3, OPRL1, RRBP1, LRRN1, LRTOMT, MCL1, SLC20A2, TMEM39B, OR8D4,
ERLIN2, PCDHGA2, OR10C1, TRABD2A, IFNGR2, TMEM170B, SPATA31C2, MARCHF9, BTN2A1, OR51I1, GPR135, VSIG1, OR2A12, OR5T2, YIPF3, HS3ST3B1, SYNE1, FOXRED1, MTCH2, SELL, NALF1, FUT2, OR11H12, STX5, COX11,
TMEM70, GPR87, PTPRR, ALG12, ENPP7, PCDH7, VNN3P, SLC4A1, OPN4, SLFN12L, PTPRE, ADRM1, KIRREL2, OR7E24, CCR9, OR5P2, LEPR, GABRA1, WLS, GLIPR1, RTN3, ATP6V0C, SMIM19, LCTL, OR12D3,
ICAM4, GRIK2, OR4K5, TMEM92, MBTPS1, CD68, LTAP1, SIGIRR, P2RY14, GALNT16, EXT2, FOCAD, TMX3, TNFRSF18, VTCN1, KCNQ3, TMEM150C, CFAP65, TAS2R39, ABCD1, SRPRB, IFITM5, BRI3, TMEM131, SLC10A2,
NTM, SLC1A1, ACHE, TLR8, FPR1, PEX12, KIRREL1, MELTF, DSG4, GDAP1, PLXNB1, SLC35A2, ATP2C2, CLEC12A, CH25H, LNPEP, GJB6, MT-ATP6, ADAM10, OR4C15, SLC5A1, SLC4A5, DYNAP, PITPNM3, HJV,
SLC25A39, OR52B6, MAN1A2, TREML1, FKTN, CLCNKB, SPINT2, FAAH2, ASAH2, DERL3, OR2L3, SEC22B, FIS1, TAS2R31, LPGAT1, CDHR5, ABCA9, SMIM11, RHCG, RNF150, AGPAT1, TMEM254, POMT2, SLC25A30, FMO4,
SLC25A23, ZP2, TMEM116, OR51A4, DIPK1C, SLC49A4, SCD, OR6C6, CHL1, SLC22A15, SMAD5, SLAMF9, ICAM1, PIGN, ABCA2, UGT1A3, SLC41A1, FAM20B, GRIK4, SCNN1B, TNFSF4, TMPRSS7, BST1, SFXN4, SYT6,
ABCD4, LAMP1, NPFFR2, LRRN4, AJAP1, SRD5A3, OR1I1, CKLF, CEACAM21, TMUB2, HRH3, SORCS1, CYP26C1, SMIM22, OR5M9, KCNK7, GOLT1B, C5orf15, STX8, GALNT9, LRP11, OR6B3, SLC41A3, OR14I1, TIE1,
MEP1A, MMP24, SLC8B1, LCT, HIGD1A, LY6E, HHATL, PTH2R, C1orf210, AREG, MBOAT7, TTYH1, TYRO3, SLC22A9, OR4F6, SORT1, MGAT3, TSPAN18, PIGV, FOLH1, SPATA31D4, TREM1, CYB5A, CD247, LRRC3,
OCA2, LINC02903, SLC2A13, CHPF2, CLDN9, TRPM6, PCDH15, TMEM86A, ADORA3, SLC12A9, CD40, GJB2, REEP1, ARLN, PRF1, GABBR2, CLRN3, OR9I1, ABHD16A, ARMH3, MS4A4A, TMEM63C, NPIPB5, TMEM14C, MEGF11,
CHSY1, ADGRA1, CD1A, CHRM4, JPH3, VIPR1, TMEM43, GPRC5D, PTPRD, MGAT4C, TMPRSS9, GIMAP1, TAS2R43, ZDHHC15, ATP1A1, OR2C3, PTGIR, GPR157, PAQR7, SLC2A8, XYLT1, SLC9C1, CNTN3, CLEC2L, A4GNT,
OR9K2, CD44, SPATA25, PAQR5, SLC48A1, OR52M1, PGRMC2, MIP, RDH8, FRMD3, TMEM198, SLC27A4, PTPRG, ADGRF1, OR3A1, LRRC19, MT-ND1, CA4, DDR1, KLRD1, TNFRSF9, JAGN1, PCDHGA5, OR3A3, IGSF1,
TREH, AQP8, FURIN, ENPP2, CLDN14, CDH26, POPDC3, SLC13A5, FLRT1, OR52N5, TNFRSF25, AQP3, CD300LD, ADGRB1, SLC2A12, UBE2J1, FAT1, ST6GALNAC2, SLC25A5, SLC39A3, ST6GALNAC6, TLCD4-RWDD3, GPC5, CDRT15L2, PIGP,
SYT1, OR2AK2, DIPK1A, TMEM41B, MFSD11, RIC1, PIGO, OR11G2, CYSTM1, TGFA, LARGE2, MPIG6B, B4GALNT2, SLC16A14, PCSK7, SERINC4, ICMT, NTSR2, PTPRB, OR51B2, EVI2B, CDH5, AQP4, TNFRSF8, TMEM123,
RHBDL1, SPAG4, UNC5A, OR4N5, OR11H4, SLC6A12, OR5K1, FAM174B, CCR5, SCNN1G, OR6C3, GPR148, POPDC1, JPH4, SLITRK3, SLC38A11, SMIM18, REEP3, ABCC10, PGAM5, OR1S2, INTS1, CD33, TREML2, CATSPERH,
HAS1, UGT2B7, CLN8, TCTN2, GPR151, SLC2A10, TMEM39A, FLT4, GDPD4, CDAN1, HLA-DRB3, PCNX1, OR5A2, SHISAL1, TMEM229B, SPCS3, EDNRA, KCNG2, OR4F21, ZDHHC24, ADRB2, F3, TBXA2R, SLITRK6, SLC7A6,
TCIRG1, PCDHAC1, ACBD5, GABRA4, TAFAZZIN, TMPRSS11D, PGAP3, GABRA3, SLC67A1, PTPRZ1, SLC6A18, BOC, TIMM17B, PTCHD4, STAB1, SLC35A3, ATP13A2, MYADM, SLC12A1, SHISA3, IL7R, IL17RE, TMEM132C, FMO1, GFRA3,
GNRHR, OR1N2, PLPP6, MAG, QPCTL, TMED1, ALOX5AP, SLC22A23, ST6GALNAC4, RRH, PCDH1, BAMBI, SLC25A47, IL18R1, VMA12, SLC25A21, OR8S1, FRS2, RTN4, TNFRSF21, OR5D13, OR52N2, SDHD, FREM1, OR5D16,
ENTPD8, MRC2, XKRY, TAP2, CD300LG, LST1, MUC1, SLC16A3, COA1, FITM2, NCLN, MPC2, GJB7, SLC8A2, TMX2, ST8SIA6, GPR183, PCDHGA7, KNCN, SLC19A2, OPRD1, TARM1, RASA1, CHST12, C6orf89,
SSTR4, GPR31, GPR152, KIAA2013, TMEM183BP, STT3A, TMCO4, SFRP2, NSG1, TMEM178B, DCSTAMP, PROM2, MYMK, SLC36A2, IL20RA, SMIM21, MARVELD3, TSPAN7, PI4K2A, STEAP1, ATP6AP1, EPHB1, MOG, GALNTL5, B3GALT6,
FAM187B, SPATA9, HHIP, ECE2, IL33R, CSGALNACT2, ENPP4, FUNDC1, SLC25A6, CYB561D1, CANT1, MFSD12, ESYT2, SLC30A8, DRD3, RNF170, TMEM167B, NOX4, MUC21, ADRA2A, TMTC4, TOR1AIP1, NCSTN, BCAM, SERTM1,
DNER, GRINA, CNTNAP3, LRRC25, NOC4L, CSF2RA, NTRK1, SLC31A1, PRSS42P, TMEM132D, CPLANE1, SLC30A2, NPY2R, CTAGE15, ABHD3, BACE2, CD164, ST6GAL1, S1PR1, MCUR1, ZDHHC11B, SLC9A9, FAIM2, ART3, YIPF7,
ALPG, GJB3, SLC25A48, BNIP3, TLR9, IGSF11, ATP11C, MGST3, FMO3, LEMD2, CD70, OR8I2, CHST2, BNIP1, FIBCD1, CD72, PCDHA7, PEX14, IL4R, SFRP4, GSG1L, PTCH2, LRRC8C, MAN1B1, MBOAT4,
SLC7A11, SLC38A3, TOMM7, P4HTM, TNFRSF4, SLC4A11, OR2T29, ASGR2, KISS1R, CLDND2, MMP17, OR51E1, PEX3, KCNH3, AOC3, ULBP3, OR6K2, TLR6, GPR78, SEMA7A, LRIG2, IL17RC, DCAF17, CNTN1, EPHA7,
GJC3, GPR6, AXL, ADGRG4, OR6C76, P2RX3, MUCL3, PTPMT1, NIPSNAP2, DAD1, KCNK12, SLC2A14, ITLN1, ADGRG6, CYP8B1, SLC9C2, SLC4A8, TEX2, SCARA3, TMBIM4, KLRC1, SELENOS, RNFT1, IL1RAP, CDH13,
SYT3, MCAM, APCDD1, ADIPOR1, UGT2B10, SLC15A1, SLC9D1, TRIM59, SMIM8, SLC4A7, SLC50A1, CYP51A1, SYNGR1, ORMDL2, RNASEK, BTN1A1, TMEM255A, CRTAM, CT83, TSPAN8, MLEC, CLEC2A, GFRAL, FATE1, SLC52A3,
CDH23, SARAF, OR2G3, PCDHA10, MMD, TMEM8B, KIDINS220, ALDH3A2, KLRC3, HPN, KCNMA1, C10orf105, RHBDL3, PANX3, LPAR2, SLC8A1, CYSLTR1, MS4A7, SLC10A1, RHBDD2, CLPTM1L, ADAM9, HCAR2, OR13C2, TRPC6,
OR9A2, B3GLCT, MC5R, PIGM, SCD5, WBP1L, SLC39A1, UQCC5, CADM3, OR11H1, HLA-DRB4, TSPAN33, RNF19B, NTNG1, SLC5A11, SLC26A1, ITM2C, PRPH2, SLC27A2, VKORC1, LILRB3, OR6F1, SYNDIG1L, UST, OR4K1,
F11R, ATP1B4, DAGLB, NOTCH4, MOSPD1, ULBP1, OR6C75, PITPNM2, SLCO4C1, RXYLT1, ABCD3, SLC20A1, PLAAT2, CXorf66, FCGR2B, OR1D5, HSD3B1, FYCO1, MEGF9, BFAR, TMEM117, TMEM215, FITM1, CD8A, DRAM1,
ARV1, GJA9, PLAAT3, KRT10-AS1, TENM4, TM4SF1, SPAST, SLC22A14, SYT5, SLC6A5, OPN1SW, SEL1L3, MCHR1, TANGO6, GPM6A, TMEM168, PCDHA13, TMEM61, CDHR1, JPH2, CDCP1, CXCL16, GPR22, ASPRV1, TIMM50,
FAM209B, DUOXA2, CMTM1, SUSD6, SNX14, SLC35G6, PIEZO1, MGAT5B, CHST7, ADGRG5, SLC35F6, TMPRSS2, AMFR, OR2T10, SLC37A2, MRC1, OR8H1, PKD2L2, OR6P1, NEMP1, ATP5MF, DGCR2, ATP6V0E1, VTI1A, SV2B,
LMF2, SLC6A8, CLSTN3, TMPRSS15, SECTM1, GPR146, CD200R1L, HLA-DQB1, OR6B1, KCNK4, POMK, TMEM179B, NECTIN3, ERGIC3, ADGRV1, TM9SF4, NDUFA1, HS6ST3, SLC25A1, TRPV4, SLC22A6, CACNA1H, PCDH18, OR8J1, PILRA,
ACKR4, MCOLN3, TMEM102, B4GALNT3, VANGL2, RTN2, SIGLEC10, ZDHHC7, SEMA4G, IL3RA, MAEA, OR2A5, OR6N1, UMODL1, GOSR2, LRRN4CL, CHRNG, OMA1, GPR162, UNC5CL, LMAN1L, ADGRF5, OR5K2, GPR155, PCSK4,
CERS5, DRAM2, MFSD8, CYB5R1, AMIGO1, RETREG2, PAG1, DUOX1, SLN, TMEM145, SMIM1, UNC5B, STX4, EMD, OR8U9, AWAT1, APH1A, DHODH, C1orf115, NAT8, FZD2, RTP1, ST8SIA1, OR4D6, BTNL3,
B3GNT6, NRG4, CNGB1, CLEC10A, TMEM79, AGPAT5, PCDH11Y, MARCHF6, MIMS1, TMEM59L, CACNB2, TBXAS1, SMIM15, TMCO5A, GOLM1, CAMLG, CPT1B, SIGLEC8, SEC11A, ALCAM, SLC44A2, AQP7, UGT2B17, TMCO2, ADAM7,
MAL, RABAC1, PTPRJ, SGMS2, LRRC32, SLC44A3, CLDN24, CHST1, MALL, SLC25A35, SLC12A4, POFUT3, MYORG, ERVV-2, MGAT4A, ENTPD7, TMEM252, SLC45A4, SLC6A19, EGF, SEC61A1, DERL2, NECTIN4, GALNT3, CCPG1,
OR5T1, SUN1, ACSL4, ATAD3A, TSPAN16, GPR34, GRAMD1A, PTGFR, ADRA1D, PEX11A, GALNT18, TMEM14EP, SLC16A1, SLC25A12, ABCB11, TMEM161A, DNAJC22, HACD4, GUCY2F, TSPAN15, CSMD3, ATP2C1, CTAGE9, SLC12A8, SV2A,
OR5H2, TRHDE, PRRG2, PLPP3, GPR180, OR4A5, TAS2R38, HACL2, BTNL9, TAS2R8, LETM1, SLC27A5, ZDHHC1, SHISA7, GPR21, TNFRSF13C, AQP6, MINAR1, CALR, SERAC1, PARL, GRAMD1B, CDH1, PTGER2, CD1D,
CNTNAP4, LAG3, FADS1, WDFY4, OR52K1, PCDHA3, DSCAM, CYBRD1, CLCN3, OR5M1, DDR2, ST6GALNAC1, OR10H3, LAPTM5, SFXN5, SLC37A4, TSPAN13, OR13C5, GHSR, OR2T34, MANEAL, METTL23, PLD3, SYPL1, NDST4,
C19orf38, EFNA3, KRTCAP2, SYNJ2BP, ZDHHC11, DPP10, GAL3ST1, HCAR1, SLC16A11, DPM2, SPATA31J1, GLT8D2, SDK1, GLRA3, EPCAM, OR10AD1, FLRT3, NCKAP1L, SYNE3, SLC34A2, CCR4, L1CAM, TMEM26, B3GALT5, PKD1,
TAPT1, TMEM69, SPAM1, MTNR1B, ERLIN1, SLC26A11, MOGAT2, DHRS7B, ADORA2A, SHISA2, ATP8B4, TAS2R7, GPC3, OR5A1, PSENEN, KCNAB3, ST3GAL1, B3GAT1, ATP13A5, TMEM94, OR8B12, TMEM97, TM2D1, CRELD1, HS6ST1,
LHFPL3, TMEM267, SMAD1, NPFFR1, CA12, ROBO2, ABTB3, ARMCX2, SLC9A2, PRIMA1, TMEM184A, LRRTM1, TNFSF18, MUC13, LRRC37A, HCN2, OR1L6, PEX11G, AQP9, ATG9B, TMPRSS11E, LILRB4, MC1R, SLAMF7, AMIGO3,
NNT, KLRG1, RPRM, SLC37A3, CLEC12B, UMOD, TMEM176B, SLC38A8, NDUFB1, ADGRB3, TMEM53, UBXN8, CD14, OR2AE1, OR11H6, GFRA4, PKD1L2, GPC6, TRABD2B, PAQR6, CNTN6, SLC7A8, GOLIM4, CEMIP2, TNFRSF19,
RNF144A, PNPLA6, SLC14A2, NEO1, P2RY1, NOTCH3, PAM, UQCC4, KLRF1, PLSCR1, EIF2AK3, SLC35G3, ASTN1, SMIM2, OR13C4, VAMP2, AMIGO2, GPR83, SDK2, GPR107, FNDC3A, ORMDL1, GPR82, BTN3A2, APMAP,
TMEM248, SLC34A1, GJD4, PCDHGB7, B4GALT4, TMEM175, SCARB1, IL2RB, TSNARE1, RAMP2, ESYT3, TENM3, UGT1A6, SLC18A2, SPATA31A7, FCRL6, PEX10, CDH12, HEPACAM, TMPRSS11F, ZP4, TMEM106A, CEPT1, OR8U3, SLCO1B1,
LY9, G6PC1, SLC7A5, OR13C3, NCR3LG1, LRIT2, ZGRF1, CDH2, LINGO1, AGTR1, EPOR, HTR3B, ADGRD1, ATP8B3, LRRC59, TRPM2, FRAS1, CREB3, TENM1, OR52D1, CTNS, APOLD1, GABRR1, TRPV1, F10,
PGBD5, FXYD4, FCRL5, ATF6, LDAF1, HSD11B1, SLC7A1, USE1, PCDHGC5, EPHB6, CHSY3, RNF128, FUT7, TNFSF11, FUT1, TMX1, CHRNA2, CD1C, EFNB1, CLDN12, CNPY2, CSGALNACT1, PINK1, GPR137, STX7,
P2RX1, OR51B6, ADGRE1, SIRPB2, GPR119, CLEC4M, VAPB, TMEM100, CNNM3, SLC9B1, DISP2, CYP4X1, CHST8, SGCZ, SLC29A2, OR2T5, SREBF1, ANO10, MXRA7, SLC25A26, UTS2R, BLCAP, VAMP1, GHRHR, GBGT1,
ADAM2, CEACAM4, GPR160, OR2T11, CD86, ATP2B2, INTS5, XCR1, KEL, SLC12A2, SLC35F4, RASGRP3, CEACAM6, CHRM2, KMO, LGR4, NFXL1, HLA-DPB1, CCDC136, SLC25A17, SLC4A3, QSOX1, DEMA1, NOMO3, ST3GAL3,
TMEM62, DAG1, RNF175, TMEM207, LAX1, SLC52A2, NDST3, CEACAM1, PCDH17, PREB, OR4X1, BCAN, NFE2L1, LRIT1, SGMS1, FAM174A, GABRG2, ST6GALNAC3, CD3E, PIGU, SLC43A2, SDR16C5, GRAMD2A, ADAM22, REEP4,
PLXNB2, TMEM237, GALR3, GPR156, RNF152, PCDHAC2, OGFOD3, MADD, PDGFRA, ASPNAT, FGFR1, DGAT2L6, TMEM150A, NPR1, ADAM32, KCNA7, SLC35B4, SLC15A5, RER1, CNPPD1, TOMM34, HAVCR1, KCNMB4, ST7, MT-ND6,
CD55, OR51B5, SLC7A14, OR10H1, STX1A, IMPG2, SLAMF8, GPC4, MT-ATP8, NOTCH2, ZNRF3, ACKR3, OR8J3, NDUFA11, RNF148, OR2H1, FAT2, DSC3, ACP5, CARD19, PLP1, G6PC3, TMEM151A, LHFPL7, F2RL3,
PCDHA2, YWHAH-AS1, TMEM205, EVI2A, MAL2, MC2R, MMP14, SLCO1C1, HAS3, KIAA0319, SLC46A1, ZDHHC3, EXTL3, CCDC167, ARMCX6, MCOLN1, PIGB, SLC24A2, TIMM22, OR4C6, SMCO2, RXFP4, CLN3, GPR173, OR52E6,
SHISA5, OR7C2, FGFRL1, SPATA31D3, DSC2, AMN, CLDN16, NCR3, CLDN11, VPS45, SV2C, ATP10A, BTN3A3, GRIN3A, LPCAT3, NRM, OR5W2, ATP7A, TMEM129, GUCY2C, SLC35E3, MFSD2A, KTN1, CMKLR1, PGRMC1,
ASPH, CD93, GPM6B, OR5K4, HRK, SLC17A6, RNF144B, CYB561, ASIC2, MFAP3L, OR5H1, AUP1, RXFP1, SMPD4, PCDHA12, OR1A2, TMEM238, CD52, SLC44A5, OR52I2, ENTPD6, AQP5, CNMD, GPR174, KRTCAP3,
VN1R2, RPRML, ATP2A1, SLC4A2, SLC24A1, LILRA5, APLNR, UGT1A5, GIMAP2, HEPACAM2, EGFR, SCN4B, CMTM4, SLC38A7, KCNK5, OR6A2, OR4K13, TMCO1, FUNDC2, VTI1B, STX16, RHO, SDC3, TMEM273, IL1R2,
TMEM169, ZNRF4, TMEM109, SPPL2C, SLC25A43, MCTP1, MUC4, CHPT1, ACP4, UCP2, KCNG1, AVPR2, NDFIP1, TAAR8, TMC4, MIMS2, CHST5, LCLAT1, IL12RB2, OR52E4, OR10G9, UXS1, CHRFAM7A, KCNA1, ATP6V1G2,
OR10K2, ATF6B, GCNT2, GP5, OR7C1, KLRB1, EPHA10, PPM1L, EVC2, CD1B, PVRIG, SRD5A1, FNDC4, TMEM52, HRH2, ABCB9, CTAGE8, RHOT1, OTOP3, KIRREL3, PMP22, ST6GAL2, OR1Q1, SIGLEC1, COX14,
TMEM87B, GPRC5B, OTOP1, DLK1, IFNLR1, NRP1, SLC16A7, PTAFR, ATRAID, RCE1, PIP4P2, ROMO1, PHEX, TLCD1, TECTB, MEGF8, HS2ST1, GPR85, TSPAN3, RNF103, CYP2U1, NRSN1, PRAF2, FCGR1A, ANKLE2,
SLC26A10P, HTR2C, SEMA6A, ZDHHC6, PXMP4, RNF139, VSTM2B, P2RX7, SSTR5, FCGR1BP, JKAMP, SLC30A1, GRIN2B, FXYD5, ELOVL3, ELOVL4, SSR2, JTB, LRTM2, AQP1, CNTNAP5, OR5H14, UGT3A2, KCNS2, SLC30A5,
CLSTN2, SLC68A1, HTR3C, HFE, TMC8, LSMEM1, NIPAL4, ISLR2, MFAP3, SLC17A8, PIGQ, CLDN8, TAAR5, TSPAN10, GALNT12, SLC25A14, IMMP2L, OR8B3, SNPH, SEC63, TAS2R30, CEACAM8, ADAM21, PNPLA2, DCBLD2,
CACHD1, ATP5MC2, DAGLA, TMEM88, HTR6, STX6, SEC14L5, SPPL2A, KIT, OR56A3, KCNB2, CALCRL, ORAI3, TIMMDC1, DPM3, HLA-DRB1, SLC71A2, LAMP3, TRPM7, CYP46A1, AGTR2, GPR12, ADAM28, SLC3A2, PLPP4,
IGSF9B, MICA, RYK, PRRG3, SLC75A1, GASK1B, ZFPL1, LRIG3
